MP_ABNORMAL_STYLOID_PROCESS_MORPHOLOGY
Mus musculus, MSigDB 2026.2.Mm, Mammalian Phenotype Ontology

any structural anomaly in the slender needle-like pointed projection that runs downward and slightly forward from the base of the inferior surface of the petrous portion of the temporal bone where it joins the tympanic portion; it gives attachment to the styloglossus, stylohyoid, and stylopharyngeus muscles and the stylohyoid and stylomandibular ligaments

Exact source: MP:0008023

Members (13):
Dlx5, Ece1, Ednra, Fgfr1, Gas1, Gbx2, H13, Hoxa2, Nog, Pbx1, Pou3f3, Sh3pxd2a, Six1
